Phenotype: Crumpled long bones
Species: Homo sapiens
Database: Human Phenotype Ontology gene annotations
Description: An crumpled radiographic appearance of the long bones, as if the long bone had been crushed together producing irregularities. This feature is the result of multiple fractures and repeated rounds of ineffective healing, as can be seen for instance in severe forms of osteogenesis imperfecta.
Identifier: HP:0006367
Parent terms: is a Abnormal long bone morphology

Genes with this phenotype in their diseases (6):
- COL1A1 (collagen type I alpha 1 chain): osteogenesis imperfecta type 2 (OMIM:166210, 1/1)
- COL1A2 (collagen type I alpha 2 chain): osteogenesis imperfecta type 2 (OMIM:166210, 1/1)
- CRTAP (cartilage associated protein): osteogenesis imperfecta type 7 (OMIM:610682); Cole-Carpenter syndrome (ORPHA:2050, very frequent)
- LRP5 (LDL receptor related protein 5): Osteoporosis-pseudoglioma syndrome (ORPHA:2788, frequent)
- P4HB (prolyl 4-hydroxylase subunit beta): Cole-Carpenter syndrome (ORPHA:2050, very frequent)
- SEC24D (SEC24 homolog D, COPII component): Cole-Carpenter syndrome (ORPHA:2050, very frequent)
